Reactome Pathways
Organism: Homo sapiens
Source: Harmonizome
sets of proteins participating in pathways

Na+-dependent glucose transporters: SLC5A1, SLC5A2, SLC5A3, SLC5A4, SLC5A9
Toxicity of botulinum toxin type C (BoNT/C): SNAP25, STX1A, STX1B
Phosphorylation of proteins involved in G1/S transition by active Cyclin E:Cdk2 complexes: CCNE1, CCNE2, CDK2, RB1
Abacavir transmembrane transport: ABCB1, ABCG2, SLC22A1, SLC22A2, SLC22A3
Toxicity of botulinum toxin type E (BoNT/E): SNAP25, SV2A, SV2B
Toxicity of botulinum toxin type D (BoNT/D): SV2A, SV2B, SV2C, VAMP1, VAMP2
MRN complex relocalizes to nuclear foci: H2AX, MRE11, NBN, RAD50
Tolerance by Mtb to nitric oxide produced by macrophages: MSRA
Processing of DNA ends prior to end rejoining: PRKDC, TDP1, XRCC5, XRCC6
Transport of connexins along the secretory pathway: GJA1, GJB1, GJB2
Amplification of signal from unattached kinetochores via a MAD2 inhibitory signal: MAD1L1, MAD2L1
Oxygen-dependent asparagine hydroxylation of Hypoxia-inducible Factor Alpha: EPAS1, HIF1A, HIF1AN
Toxicity of botulinum toxin type F (BoNT/F): SV2A, SV2B, SV2C, VAMP1, VAMP2
Toxicity of botulinum toxin type A (BoNT/A): SNAP25, SV2A, SV2B, SV2C
Toxicity of botulinum toxin type G (BoNT/G): SYT1, VAMP1, VAMP2
GRB7 events in ERBB2 signaling: ERBB2, ERBB3, GRB7, NRG1, NRG2
Transport of glycerol from adipocytes to the liver by Aquaporins: AQP7, AQP9
Beta oxidation of decanoyl-CoA to octanoyl-CoA-CoA: ACADM, ECHS1, HADH, HADHA, HADHB
Toxicity of botulinum toxin type B (BoNT/B): SYT1, SYT2, VAMP2
Regulation of Commissural axon pathfinding by Slit and Robo: ROBO1, ROBO2, ROBO3, SLIT2
IRF3 mediated activation of type 1 IFN: DTX4, IRF3, NLRP4, TBK1, STING1, ZBP1
Aromatic amines can be N-hydroxylated or N-dealkylated by CYP1A2: CYP1A2
Microtubule-dependent trafficking of connexons from Golgi to the plasma membrane: GJA1
Antagonism of Activin by Follistatin: FST, FSTL3, INHBA, INHBB
N-glycan trimming and elongation in the cis-Golgi: MAN1A1, MAN1A2, MAN1C1, MANEA, MGAT1
Sodium-coupled phosphate cotransporters: SLC20A1, SLC20A2, SLC34A1, SLC34A2, SLC34A3
Acyl chain remodeling of CL: HADHA, HADHB, LCLAT1, PLA2G4A, PLA2G6, TAFAZZIN
Assembly of the ORC complex at the origin of replication: ORC1, ORC2, ORC3, ORC4, ORC5, ORC6
Lectin pathway of complement activation: FCN1, FCN2, FCN3, MASP1, MASP2, MBL2
Presynaptic phase of homologous DNA pairing and strand exchange: BRCA2, RAD51, RAD52, RPA1, RPA2, RPA3
